# chordotonal organ

Organism: Drosophila melanogaster
Source: Alliance of Genome Resources curated wild-type expression

Mechanosensory organ, generally attached to the body wall, spanning different parts of the exoskeleton. It consists of one or more scolopidia and detects tension or vibration.

Genes expressed here (62):
- abd-A (abdominal A): (embryonic stage 16, immunohistochemistry) PMID:1979297
- alphaTub85E (alpha-Tubulin at 85E): (embryonic stage 16, immunohistochemistry) PMID:2295363; (embryonic stage 17, immunohistochemistry) PMID:2295363; 4 more
- ap (apterous): (embryonic stage, transcript expression) PMID:1349545
- AP-2alpha (Adaptor Protein complex 2, alpha subunit): (embryonic stage, western) PMID:9285813
- ato (atonal): (embryonic stage 16, in situ reporter) PMID:15296748; (embryonic stage 14, in situ reporter) PMID:15296748; 2 more
- betaTub56D (beta-Tubulin at 56D): (embryonic stage 15, in situ reporter) PMID:8408299; (embryonic stage 14, in situ reporter) PMID:8408299; 2 more
- betaTub60D (beta-Tubulin at 60D): (embryonic stage 15, in situ reporter) PMID:1363225; (embryonic stage, in situ reporter) PMID:1363225
- bon (bonus): (third instar larval stage, in situ reporter)
- bun (bunched): (third instar larval stage, in situ reporter)
- CCDC151 (Coiled-coil domain containing protein 151): (embryonic stage 17, in situ reporter) PMID:24067530
- CG15203 (uncharacterized protein): (embryonic stage 17, RNA in situ) PMID:18028914
- Cont (Contactin): (embryonic stage 16, immunohistochemistry) PMID:16554482
- cora (coracle): (embryonic stage 16, immunohistochemistry) PMID:8162854; (embryonic stage 17, immunohistochemistry) PMID:8162854; 3 more
- cpo (couch potato): (embryonic stage 16, in situ reporter) PMID:1427076; (embryonic stage, in situ reporter) PMID:1811951; 2 more
- crb (crumbs): (embryonic stage 16, immunohistochemistry) PMID:16554482; (embryonic stage, protein expression) PMID:2344615
- ct (cut): (embryonic stage, protein expression) PMID:1676691
- ctp (cut up): (embryonic stage 16, RNA in situ) PMID:8628263
- Dg (Dystroglycan): (embryonic stage, RNA in situ) PMID:18820475
- Dnaaf5 (Dynein axonemal assembly factor 5): (embryonic stage 13, RNA in situ) PMID:25232951; (embryonic stage 15, RNA in situ) PMID:25232951; 4 more
- Eaat2 (Excitatory amino acid transporter 2): (third instar larval stage, in situ reporter) PMID:21484805
- exd (extradenticle): (embryonic stage 15, immunohistochemistry) PMID:11156989; (embryonic stage 16, immunohistochemistry) PMID:11156989
- fd3F (forkhead domain 3F): (embryonic stage 15, RNA in situ) PMID:14745961
- fog (folded gastrulation): (embryonic stage 16, immunohistochemistry) PMID:17560973
- futsch (futsch): (embryonic stage 16, immunohistochemistry) PMID:11156989; (embryonic stage 15, immunohistochemistry) PMID:11156989
- HDAC4 (Histone deacetylase 4): (third instar larval stage, in situ reporter)
- Ip6k (Inositol hexakisphosphate kinase): (third instar larval stage, in situ reporter)
- Kal1 (Kallmann syndrome 1): (embryonic stage 14, RNA in situ) PMID:15533820
- l(2)A1-2-12 (lethal (2) A1-2-12): (embryonic stage 17, in situ reporter) PMID:28305845; (embryonic stage 12, in situ reporter) PMID:28305845; 5 more
- l(3)12E7 (lethal (3) 12E7): (embryonic stage 11, in situ reporter) PMID:28305845; (embryonic stage 13, in situ reporter) PMID:28305845; 6 more
- l(3)90DEa (lethal (3) 90DEa): (late embryonic stage, in situ reporter) PMID:2558049
- l(3)9D4 (lethal (3) 9D4): (embryonic stage 12, in situ reporter) PMID:28305845; (dorsal closure stage, in situ reporter) PMID:28305845; 5 more
- l(3)B3-3-21 (lethal (3) B3-3-21): (embryonic stage 12, in situ reporter) PMID:28305845; (embryonic stage 17, in situ reporter) PMID:28305845; 6 more
- l(3)B7-3-32 (lethal (3) B7-3-32): (embryonic stage 16, in situ reporter) PMID:28305845; (embryonic stage 14, in situ reporter) PMID:28305845; 2 more
- Lk6 (Lk6 kinase): (third instar larval stage, in situ reporter)
- loh (lonely heart): (embryonic stage 17, RNA in situ) PMID:23874219; (embryonic stage 14, RNA in situ) PMID:23874219; 3 more
- Mmp1 (Matrix metalloproteinase 1): (embryonic stage, immunohistochemistry) PMID:18045838
- mthl10 (methuselah-like 10): (embryonic stage 16, RNA in situ) PMID:22711569
- nan (nanchung): (embryonic stage 16, RNA in situ) PMID:12819662; (adult stage, in situ reporter) PMID:19279637; 2 more
- Ndg (Nidogen): (embryonic stage 16, immunohistochemistry) PMID:30567930; (embryonic stage 14, RNA in situ) PMID:30567930
- NetB (Netrin-B): (embryonic stage, immunohistochemistry) PMID:8780646
- Nrg (Neuroglian): (embryonic stage 16, immunohistochemistry) PMID:16554482
- Nrx-IV (Neurexin IV): (dorsal closure stage, northern) PMID:8978610; (embryonic stage 16, immunohistochemistry) PMID:16554482; 7 more
- pain (painless): (embryonic stage 17, immunohistochemistry) PMID:12705873; (embryonic stage, RNA in situ) PMID:12705873
- pros (prospero): (second instar larval stage, in situ reporter) PMID:10777805
- Rbfox1 (RNA-binding Fox protein 1): (embryonic stage 14, immunohistochemistry) PMID:28174239
- rho (rhomboid): (embryonic stage, RNA in situ) PMID:2110920
- robo1 (roundabout 1): (embryonic stage, immunohistochemistry) PMID:12526771
- robo3 (roundabout 3): (embryonic stage, immunohistochemistry) PMID:12526771
- sgg (shaggy): (embryonic stage 16, in situ reporter) PMID:32760087
- shg (shotgun): (embryonic stage, in situ reporter)
- shot (short stop): (embryonic stage, immunohistochemistry) PMID:10648715; (embryonic stage 16, immunohistochemistry) PMID:9832554
- smid (smallminded): (third instar larval stage, in situ reporter) PMID:12885565
- Snap25 (Synaptosomal-associated protein 25kDa): (embryonic stage 16, immunohistochemistry) PMID:9272858
- SoxN (SoxNeuro): (embryonic stage 17, immunohistochemistry) PMID:10781960; (embryonic stage 17, RNA in situ) PMID:10781960
- Sp1 (Sp1): (embryonic stage 13, RNA in situ) PMID:10559487
- sr (stripe): (embryonic stage, in situ reporter) PMID:15296720
- stai (stathmin): (embryonic stage 14, RNA in situ) PMID:11854423; (embryonic stage 16, RNA in situ) PMID:11854423; 2 more
- tilB (touch insensitive larva B): (embryonic stage, in situ reporter) PMID:20215474
- Tm1 (Tropomyosin 1): (adult stage, in situ reporter) PMID:14521834
- Tmem63 (Transmembrane protein 63): (adult stage, in situ reporter) PMID:38388853
- vn (vein): (dorsal closure stage, RNA in situ) PMID:8824589; (embryonic stage 16, RNA in situ) PMID:8824589; 6 more
- Wdr92 (WD repeat domain 92): (embryonic stage 15, RNA in situ) PMID:29743191

Further genes annotated to more specific terms (74):
- Rfx (Rfx)
- Bmcp (bmcp)
- cato (cousin of atonal)
- eys (eyes shut)
- Ilk (Integrin linked kinase)
- E(spl)m2-BFM (Enhancer of split m2, Bearded family member)
- trx (trithorax)
- Dnah3 (dynein, axonemal, heavy chain 3)
- esg (escargot)
- tau (tau)
- nocte (no circadian temperature entrainment)
- nub (nubbin)
- CG8086 (uncharacterized protein)
- CAP (CAP)
- Rh3 (Rhodopsin 3)
- Os-C (Os-C)
- Atpalpha (Na pump alpha subunit)
- unc-4 (unc-4)
- Dnaaf4 (Dynein axonemal assembly factor 4)
- Naam (Nicotinamide amidase)
- repo (reversed polarity)
- Arr2 (Arrestin 2)
- dila (dilatory)
- CG13133 (uncharacterized protein)
- Dnaaf3 (Dynein axonemal assembly factor 3)
- neur (neuralized)
- Doc3 (Dorsocross3)
- Dnai2 (dynein, axonemal, intermediate chain 2)
- iav (inactive)
- Trpgamma (Transient receptor potential cation channel gamma)
- corn (cornetto)
- yuri (yuri gagarin)
- CG31036 (uncharacterized protein)
- Tusp (tusp)
- Root (Rootletin)
- Imp (IGF-II mRNA-binding protein)
- Rh6 (Rhodopsin 6)
- twy (twitchy)
- nrv2 (nervana 2)
- chn (charlatan)
- sens (senseless)
- nompC (no mechanoreceptor potential C)
- Cep164 (centrosomal protein 164)
- mir-263b (mir-263b stem loop)
- salm (spalt major)
- fend (forked end)
- Ret (Ret oncogene)
- atk (artichoke)
- Kap3 (Kinesin associated protein 3)
- Dhc93AB (Dynein heavy chain at 93AB)
- CG32373 (uncharacterized protein)
- ninaG (ninaG)
- Cep89 (Centrosomal protein 89kDa)
- tx (taxi)
- wtrw (water witch)
- Ten-m (Tenascin major)
- elav (embryonic lethal abnormal vision)
- ktub (king tubby)
- Ir94b (Ionotropic receptor 94b)
- Calx (Na/Ca-exchange protein)
- Doc1 (Dorsocross1)
- fru (fruitless)
- scrib (scribble)
- Ubr3 (Ubr3 ubiquitin ligase)
- nompA (no mechanoreceptor potential A)
- Doc2 (Dorsocross2)
- Gbeta76C (G protein beta subunit 76C)
- pinta (prolonged depolarization afterpotential (PDA) is not apparent)
- pyx (pyrexia)
- lov (jim lovell)
- Klp64D (Kinesin-like protein at 64D)
- Gr28b (Gustatory receptor 28b)
- Ir75d (Ionotropic receptor 75d)
- trpl (transient receptor potential-like)

Identifier: FBbt:00005215
Synonyms: co; scolopophorous organ; sensilla scolopophora
Parent terms: is a mechanosensory sensory organ; is a internal sense organ
Child terms with annotated genes: monoscolopidial chordotonal organ (2); abdominal 9 lateral chordotonal organ lch3/1 (1); chordotonal organ of prothoracic segment (6); scolopidium (35); pentascolopidial chordotonal organ (26); triscolopidial chordotonal organ (2); adult chordotonal organ (55)
